# GOBP_REGULATION_OF_LIPID_CATABOLIC_PROCESS

Organism: Mus musculus
Source: MSigDB 2026.2.Mm, GO biological process

regulation of lipid catabolic process

Members (80):
- Fgf21 (fibroblast growth factor 21)
- Mtln (mitoregulin)
- Hcar2 (hydroxycarboxylic acid receptor 2)
- Prkcd (protein kinase C, delta)
- Mtor (mechanistic target of rapamycin kinase)
- Endou (endonuclease, polyU-specific)
- Fabp1 (fatty acid binding protein 1, liver)
- Prkaa1 (protein kinase, AMP-activated, alpha 1 catalytic subunit)
- Etfbkmt (electron transfer flavoprotein beta subunit lysine methyltransferase)
- Pla2g5 (phospholipase A2, group V)
- Apoc3 (apolipoprotein C-III)
- Irs2 (insulin receptor substrate 2)
- Daglb (diacylglycerol lipase, beta)
- Ldlr (low density lipoprotein receptor)
- Apoa4 (apolipoprotein A-IV)
- Sorl1 (sortilin-related receptor, LDLR class A repeats-containing)
- Pik3cg (phosphatidylinositol-4,5-bisphosphate 3-kinase catalytic subunit gamma)
- Gpld1 (glycosylphosphatidylinositol specific phospholipase D1)
- Hpgd (hydroxyprostaglandin dehydrogenase 15 (NAD))
- Apoa5 (apolipoprotein A-V)
- Adipor1 (adiponectin receptor 1)
- Gimap5 (GTPase, IMAP family member 5)
- Akt1 (Akt serine/threonine kinase 1)
- Clstn3 (calsyntenin 3)
- Twist1 (twist basic helix-loop-helix transcription factor 1)
- Cidea (cell death-inducing DNA fragmentation factor, alpha subunit-like effector A)
- Sirt6 (sirtuin 6)
- Abhd5 (abhydrolase domain containing 5)
- Hcar1 (hydrocarboxylic acid receptor 1)
- Gimap3 (GTPase, IMAP family member 3)
- Apoa2 (apolipoprotein A-II)
- Tysnd1 (trypsin domain containing 1)
- Obp2a (odorant binding protein 2A)
- Lonp2 (lon peptidase 2, peroxisomal)
- Pla2g6 (phospholipase A2, group VI)
- Cartpt (CART prepropeptide)
- Adra2a (adrenergic receptor, alpha 2a)
- Abcd2 (ATP-binding cassette, sub-family D member 2)
- Sctr (secretin receptor)
- Apoc2 (apolipoprotein C2)
- Apoh (apolipoprotein H)
- Plin3 (perilipin 3)
- Pnpla2 (patatin-like phospholipase domain containing 2)
- Ppp1ca (protein phosphatase 1 catalytic subunit alpha)
- Scarb1 (scavenger receptor class B, member 1)
- Plin5 (perilipin 5)
- Pak4 (p21 (RAC1) activated kinase 4)
- Irs1 (insulin receptor substrate 1)
- Sct (secretin)
- Acacb (acetyl-Coenzyme A carboxylase beta)
- Acsl5 (acyl-CoA synthetase long-chain family member 5)
- Bscl2 (BSCL2 lipid droplet biogenesis associated, seipin)
- Adipoq (adiponectin, C1Q and collagen domain containing)
- Rarres2 (retinoic acid receptor responder (tazarotene induced) 2)
- Abcd1 (ATP-binding cassette, sub-family D member 1)
- Fmc1 (formation of mitochondrial complex V assembly factor 1)
- Angptl3 (angiopoietin-like 3)
- Adrb3 (adrenergic receptor, beta 3)
- Pde3b (phosphodiesterase 3B, cGMP-inhibited)
- Akt2 (Akt serine/threonine kinase 2)
- Ins2 (insulin II)
- Thra (thyroid hormone receptor alpha)
- Mlycd (malonyl-CoA decarboxylase)
- Cpt1a (carnitine palmitoyltransferase 1a, liver)
- Cnr1 (cannabinoid receptor 1)
- Tnf (tumor necrosis factor)
- Crtc3 (CREB regulated transcription coactivator 3)
- Ins1 (insulin I)
- Prkaca (protein kinase, cAMP dependent, catalytic, alpha)
- Plin1 (perilipin 1)
- Adora1 (adenosine A1 receptor)
- Idh1 (isocitrate dehydrogenase 1 (NADP+), soluble)
- Mfsd2a (MFSD2 lysolipid transporter A, lysophospholipid)
- Apoc1 (apolipoprotein C-I)
- Abcb11 (ATP-binding cassette, sub-family B member 11)
- Prkce (protein kinase C, epsilon)
- Il1b (interleukin 1 beta)
- Enpp7 (ectonucleotide pyrophosphatase/phosphodiesterase 7)
- Cidec (cell death-inducing DFFA-like effector c)
- Alk (anaplastic lymphoma kinase)

Exact source: GO:0050994
